# MYCOBACTERIUM TUBERCULOSIS, SUSCEPTIBILITY TO

Organism: Homo sapiens
Source: Comparative Toxicogenomics Database

Marker or mechanism genes (9):
- SLC11A1 (solute carrier family 11 member 1): OMIM 607948
- CISH (cytokine inducible SH2 containing protein): OMIM 607948
- TIRAP (TIR domain containing adaptor protein): OMIM 607948
- IFNG (interferon gamma): OMIM 607948
- IRGM (immunity related GTPase M): OMIM 607948
- IFNGR1 (interferon gamma receptor 1): OMIM 607948
- TLR2 (toll like receptor 2): OMIM 607948
- SP110 (SP110 nuclear body protein): OMIM 607948
- CD209 (CD209 molecule): OMIM 607948

Identifier: OMIM:607948
